positive regulation of stomach fundus smooth muscle contraction
Rattus norvegicus, Gene Ontology annotations

Any process that increases the frequency, rate or extent of any stomach fundus smooth muscle contraction.

Identifier: GO:0120069
Parent terms: is a regulation of stomach fundus smooth muscle contraction; is a positive regulation of gastro-intestinal system smooth muscle contraction
Regulates: positively regulates stomach fundus smooth muscle contraction
Aspect: biological process
Evidence codes: IDA direct assay

Genes annotated directly (1):
- Nmu (neuromedin U): involved in, IDA PMID:2055247
